negative regulation of type B pancreatic cell apoptotic process
Bos taurus, Gene Ontology annotations

Any process that stops, prevents or reduces the frequency, rate or extent of type B pancreatic cell apoptotic process.

Identifier: GO:2000675
Synonyms: negative regulation of pancreatic B cell apoptosis; negative regulation of pancreatic beta cell apoptosis
Parent terms: is a negative regulation of epithelial cell apoptotic process; is a regulation of type B pancreatic cell apoptotic process
Regulates: negatively regulates type B pancreatic cell apoptotic process
Aspect: biological process
Evidence codes: IEA electronic annotation

Genes annotated directly (2):
- NEUROD1 (neuronal differentiation 1): involved in, IEA
- WFS1 (wolframin ER transmembrane glycoprotein): involved in, IEA
